Organism: Homo sapiens
Source: Harmonizome dataset DGIdb Drug Targets 2026
Set type: drug
Association: protein-drug associations by data aggregation and curation
Measurement: association by data aggregation

Genes (51):
- COXFA4 (cytochrome c oxidase associated subunit FA4)
- NDUFC1 (NADH:ubiquinone oxidoreductase subunit C1)
- NDUFA10 (NADH:ubiquinone oxidoreductase subunit A10)
- NDUFS8 (NADH:ubiquinone oxidoreductase core subunit S8)
- NDUFS7 (NADH:ubiquinone oxidoreductase core subunit S7)
- NDUFS6 (NADH:ubiquinone oxidoreductase subunit S6)
- NDUFS5 (NADH:ubiquinone oxidoreductase subunit S5)
- NDUFS4 (NADH:ubiquinone oxidoreductase subunit S4)
- NDUFS3 (NADH:ubiquinone oxidoreductase core subunit S3)
- NDUFS2 (NADH:ubiquinone oxidoreductase core subunit S2)
- NDUFS1 (NADH:ubiquinone oxidoreductase core subunit S1)
- NDUFC2 (NADH:ubiquinone oxidoreductase subunit C2)
- NDUFAB1 (NADH:ubiquinone oxidoreductase subunit AB1)
- MT-ND4L (mitochondrially encoded NADH 4L dehydrogenase)
- MT-ND2 (mitochondrially encoded NADH dehydrogenase 2)
- MT-ND4 (mitochondrially encoded NADH dehydrogenase 4)
- MT-ND5 (mitochondrially encoded NADH dehydrogenase 5)
- MT-ND6 (mitochondrially encoded NADH dehydrogenase 6)
- NDUFB10 (NADH:ubiquinone oxidoreductase subunit B10)
- NDUFB11 (NADH:ubiquinone oxidoreductase subunit B11)
- NDUFV1 (NADH:ubiquinone oxidoreductase core subunit V1)
- NDUFV3 (NADH:ubiquinone oxidoreductase subunit V3)
- COXFA4L2 (cytochrome c oxidase hypoxia associated subunit FA4L2)
- NDUFA9 (NADH:ubiquinone oxidoreductase subunit A9)
- NDUFA8 (NADH:ubiquinone oxidoreductase subunit A8)
- NDUFA1 (NADH:ubiquinone oxidoreductase subunit A1)
- NDUFB7 (NADH:ubiquinone oxidoreductase subunit B7)
- NDUFB8 (NADH:ubiquinone oxidoreductase subunit B8)
- NDUFB9 (NADH:ubiquinone oxidoreductase subunit B9)
- NDUFAF2 (NADH:ubiquinone oxidoreductase complex assembly factor 2)
- NDUFAF3 (NADH:ubiquinone oxidoreductase complex assembly factor 3)
- NDUFAF1 (NADH:ubiquinone oxidoreductase complex assembly factor 1)
- NDUFAF4 (NADH:ubiquinone oxidoreductase complex assembly factor 4)
- NDUFA12 (NADH:ubiquinone oxidoreductase subunit A12)
- NDUFA11 (NADH:ubiquinone oxidoreductase subunit A11)
- NDUFB6 (NADH:ubiquinone oxidoreductase subunit B6)
- NDUFB5 (NADH:ubiquinone oxidoreductase subunit B5)
- NDUFB4 (NADH:ubiquinone oxidoreductase subunit B4)
- NDUFA3 (NADH:ubiquinone oxidoreductase subunit A3)
- NDUFA2 (NADH:ubiquinone oxidoreductase subunit A2)
- NDUFA5 (NADH:ubiquinone oxidoreductase subunit A5)
- NDUFA7 (NADH:ubiquinone oxidoreductase subunit A7)
- NDUFV2 (NADH:ubiquinone oxidoreductase core subunit V2)
- NDUFB1 (NADH:ubiquinone oxidoreductase subunit B1)
- NDUFB2 (NADH:ubiquinone oxidoreductase subunit B2)
- NDUFB3 (NADH:ubiquinone oxidoreductase subunit B3)
- MTOR (mechanistic target of rapamycin kinase)
- NDUFA6 (NADH:ubiquinone oxidoreductase subunit A6)
- NDUFA13 (NADH:ubiquinone oxidoreductase subunit A13)
- MT-ND3 (mitochondrially encoded NADH dehydrogenase 3)
- MT-ND1 (mitochondrially encoded NADH dehydrogenase 1)

Gene list: ME-344
Link: https://dgidb.org/results?searchType=drug&searchTerms=ME-344
